# regulation of CD4-positive, alpha-beta T cell differentiation

Organism: Homo sapiens
Source: Gene Ontology annotations
Aspect: biological process
Evidence codes: ISS sequence or structural similarity

Any process that modulates the frequency, rate, or extent of CD4-positive, alpha-beta T cell differentiation.

Genes annotated directly (1):
- SH3RF1 (SH3 domain containing ring finger 1): involved in, ISS

Further genes annotated to more specific terms (53):
- SMAD7 (SMAD family member 7)
- HLA-DRA (major histocompatibility complex, class II, DR alpha)
- AP3B1 (adaptor related protein complex 3 subunit beta 1)
- GPR65 (G protein-coupled receptor 65)
- LOXL3 (lysyl oxidase like 3)
- IL23R (interleukin 23 receptor)
- RC3H2 (ring finger and CCCH-type domains 2)
- IRF4 (interferon regulatory factor 4)
- CBFB (core-binding factor subunit beta)
- PRKCZ (protein kinase C zeta)
- IL23A (interleukin 23 subunit alpha)
- SOCS1 (suppressor of cytokine signaling 1)
- NCKAP1L (NCK associated protein 1 like)
- KLHL25 (kelch like family member 25)
- KCNK18 (potassium two pore domain channel subfamily K member 18)
- IL2 (interleukin 2)
- JUNB (JunB proto-oncogene, AP-1 transcription factor subunit)
- STAT5A (signal transducer and activator of transcription 5A)
- RUNX1 (RUNX family transcription factor 1)
- ANXA1 (annexin A1)
- NLRP3 (NLR family pyrin domain containing 3)
- ASCL2 (achaete-scute family bHLH transcription factor 2)
- TNFSF4 (TNF superfamily member 4)
- RARA (retinoic acid receptor alpha)
- RUNX3 (RUNX family transcription factor 3)
- MIR21 (microRNA 21)
- IL27 (interleukin 27)
- BRD2 (bromodomain containing 2)
- CD86 (CD86 molecule)
- JAK3 (Janus kinase 3)
- TBX21 (T-box transcription factor 21)
- CD80 (CD80 molecule)
- IL18 (interleukin 18)
- LGALS1 (galectin 1)
- HLA-DRB1 (major histocompatibility complex, class II, DR beta 1)
- OPA1 (OPA1 mitochondrial dynamin like GTPase)
- TNFSF18 (TNF superfamily member 18)
- NFKBIZ (NFKB inhibitor zeta)
- CCL19 (C-C motif chemokine ligand 19)
- ZBTB7B (zinc finger and BTB domain containing 7B)
- HMGB1 (high mobility group box 1)
- NFKBID (NFKB inhibitor delta)
- CD69 (CD69 molecule)
- ZC3H12A (zinc finger CCCH-type containing 12A)
- IL12RB1 (interleukin 12 receptor subunit beta 1)
- BATF (basic leucine zipper ATF-like transcription factor)
- MALT1 (MALT1 paracaspase)
- BRD4 (bromodomain containing 4)
- EP300 (EP300 lysine acetyltransferase)
- RC3H1 (ring finger and CCCH-type domains 1)
- FOXP3 (forkhead box P3)
- SOCS5 (suppressor of cytokine signaling 5)
- IL12B (interleukin 12B)

Identifier: GO:0043370
Synonyms: regulation of CD4-positive T lymphocyte differentiation; regulation of CD4-positive T-cell differentiation; regulation of CD4-positive T-lymphocyte differentiation; regulation of CD4-positive, alpha beta T cell differentiation; regulation of CD4-positive, alpha beta T lymphocyte differentiation; regulation of CD4-positive, alpha beta T-cell differentiation
Parent terms: is a regulation of alpha-beta T cell differentiation; is a regulation of CD4-positive, alpha-beta T cell activation
Regulates: regulates CD4-positive, alpha-beta T cell differentiation
Child terms with annotated genes: regulation of CD4-positive, CD25-positive, alpha-beta regulatory T cell differentiation (5); negative regulation of CD4-positive, alpha-beta T cell differentiation (21); positive regulation of CD4-positive, alpha-beta T cell differentiation (31); regulation of T-helper cell differentiation (43)
